Organism: Homo sapiens
Source: Enrichr library Virus-Host PPI P-HIPSTer 2020
Set type: human proteins that interact, or are predicted to interact, with a virus or viral protein
Resource: http://phipster.org/

Genes (9):
- YWHAB (tyrosine 3-monooxygenase/tryptophan 5-monooxygenase activation protein beta)
- YWHAQ (tyrosine 3-monooxygenase/tryptophan 5-monooxygenase activation protein theta)
- YWHAZ (tyrosine 3-monooxygenase/tryptophan 5-monooxygenase activation protein zeta)
- SFN (stratifin)
- YWHAE (tyrosine 3-monooxygenase/tryptophan 5-monooxygenase activation protein epsilon)
- ACBD7 (acyl-CoA binding domain containing 7)
- YWHAH (tyrosine 3-monooxygenase/tryptophan 5-monooxygenase activation protein eta)
- HSPA5 (heat shock protein family A (Hsp70) member 5)
- YWHAG (tyrosine 3-monooxygenase/tryptophan 5-monooxygenase activation protein gamma)

Gene list: Human parainfluenza virus 4b nucleoprotein
